GO term: positive regulation of oligodendrocyte progenitor proliferation
Species: Homo sapiens
Database: Gene Ontology annotations
Description: Any process that activates or increases the rate or extent of oligodendrocyte progenitor proliferation.
Identifier: GO:0070447
Synonyms: positive regulation of oligodendrocyte precursor proliferation
Parent terms: is a positive regulation of gliogenesis; is a regulation of oligodendrocyte progenitor proliferation; is a positive regulation of neural precursor cell proliferation
Regulates: positively regulates oligodendrocyte progenitor proliferation
Aspect: biological process
Evidence codes: IEA electronic annotation; ISS sequence or structural similarity

Genes annotated directly (2):
- LRP2 (LDL receptor related protein 2): involved in, ISS; IEA
- LYN (LYN proto-oncogene, Src family tyrosine kinase): involved in, IEA
